# mild variant of maple syrup urine disease

Organism: Homo sapiens
Source: Alliance of Genome Resources disease annotations
Evidence codes: IAGP association of genotype and phenotype; IEA electronic annotation

A maple syrup urine disease characterized by increased plasma levels of branched-chain amino acids (BCAA) apparent at birth that has material basis in homozygous mutation in the PPM1K gene on chromosome 4q22.

Associated genes (1):
- PPM1K (protein phosphatase, Mg2+/Mn2+ dependent 1K): implicated, IAGP | implicated via orthology, IEA based on Ppm1k (Mmu)

Identifier: DOID:0061205
Synonyms: maple syrup urine disease, mild variant; PPM1K-RELATED CONDITION
Parent terms: is a autosomal recessive disease; is a maple syrup urine disease
